# DG(14:0/0:0/18:3n3)

Organism: Homo sapiens
Source: Harmonizome dataset HMDB Metabolites of Enzymes
Set type: metabolite
Association: protein-metabolite associations by manual literature curation
Measurement: association by literature curation

Genes (108):
ARHGAP45, AWAT2, TNS2, ROCK1, DGKI, MOGAT2, RASGRP2, DEF8, DGKB, RASSF1, ARAF, ARHGAP29, PNPLA2, CDS2, DGKD, PNPLA3, BRAF, CDC42BPB, PLCB3, PNLIPRP2, PLCH1, PCYT1A, MOGAT3, PRKCB, RAPGEF2,
PRKD3, DGKH, STAC3, AKAP13, DGKQ, TRPC6, LIPC, DGKA, DGAT1, ARHGEF28, DGKG, PLEKHM3, LIPG, PRKD1, PLPP1, PLCD4, LPL, SGMS1, PRKCD, GMIP, PRKCH, SGMS2, PLCD1, DGKK, PLPP3,
PLCZ1, SLC27A1, ARHGEF2, PRKD2, AWAT1, PLCG2, PLCD3, UNC13A, PLCG1, PRKCZ, AGK, PLPP2, PNPLA4, PRKCQ, TRPC3, PLEKHM1, RASGRP1, VAV3, RASGRP4, GAL3ST1, CDIPT, MOGAT1, UNC13C, PRKCE, CHPT1,
CEL, PNLIPRP3, PRKCA, PRKCI, LIPE, PRKCG, DGKE, DGAT2, PGS1, DAGLB, UNC13B, RAF1, PLCB1, PITPNM1, TRPC7, KSR2, DGAT2L6, KSR1, ROCK2, PLCE1, PLCB2, PLCB4, PNLIP, VAV2, PLCH2,
LIPF, DAGLA, CDC42BPG, MYO9B, CDS1, CDC42BPA, CIT, PNLIPRP1

Link: http://www.hmdb.ca/metabolites/HMDB55975
